positive regulation of T cell mediated cytotoxicity
Canis lupus familiaris, Gene Ontology annotations

Any process that activates or increases the frequency, rate or extent of T cell mediated cytotoxicity.

Identifier: GO:0001916
Synonyms: positive regulation of T cell mediated apoptosis; positive regulation of T cell mediated cell death; positive regulation of T cell mediated cell killing; positive regulation of T lymphocyte mediated cytotoxicity; positive regulation of T-cell mediated apoptosis; positive regulation of T-cell mediated cell death
Parent terms: is a positive regulation of leukocyte mediated cytotoxicity; is a regulation of T cell mediated cytotoxicity; is a positive regulation of T cell mediated immunity
Regulates: positively regulates T cell mediated cytotoxicity
Child terms with annotated genes: positive regulation of T cell mediated cytotoxicity directed against tumor cell target (1); susceptibility to T cell mediated cytotoxicity (1)
Aspect: biological process
Evidence codes: IBA biological aspect of ancestor; IEA electronic annotation

Genes annotated directly: involved in, IEA (8):
- LOC119876868 (DLA class I histocompatibility antigen, A9/A9 alpha chain-like)
- IL12A (interleukin 12A)
- CD1B (CD1b molecule)
- A0A8I3RZ11
- FADD (Fas associated via death domain)
- CD1A8 (CD1a8 protein)
- IL12B (interleukin 12B)
- IL23A (interleukin 23 subunit alpha)

Genes annotated directly: involved in, IBA; IEA (10):
- A0A8I3P952
- A0A8I3S4T9
- A0A8I3NRG2
- LOC100683099 (UL16-binding protein 1)
- P18466
- DLA-12 (MHC class I DLA-12)
- AZGP1 (alpha-2-glycoprotein 1, zinc-binding)
- CD1D (CD1d molecule)
- DLA88 (MHC class I DLA-88)
- DLA-79 (MHC class Ib)

Further genes annotated to more specific terms (2):
NECTIN2, SLC22A13
